# sevoflurane

Organism: Homo sapiens
Source: Harmonizome dataset CTD Gene-Chemical Interactions
Set type: chemical
Association: gene-chemical associations by manual literature curation
Measurement: association by literature curation

An ether compound having fluoromethyl and 1,1,1,3,3,3-hexafluoroisopropyl as the two alkyl groups. (Chemical Entities of Biological Interest Ontology, CHEBI_9130)

Genes (29):
AKT1, APP, ATF2, BACE1, CALCA, CASP3, CASP7, CYP2A6, CYP2E1, CYP3A4, GABBR1, GABRA2, GABRB1, GLRA1, GRIN2A, GSK3B, HTT, ICAM1, MAP2K3, MAP2K6, MAP3K5, MAPK1, MAPK3, MPO, RHOA,
ROCK2, SMAD3, SMPD1, TGFB1

Link: http://ctdbase.org/detail.go?type=chem&acc=C009250
